Organism: Dictyostelium discoideum
Source: Gene Ontology annotations
Aspect: biological process
Evidence codes: IBA biological aspect of ancestor

Genes annotated directly (1):
- psmE3 (proteasome activator 28 subunit): involved in, IBA

Further genes annotated to more specific terms (11):
cdc20, cdh1, commd1, DDB_G0267718, DDB_G0269608, DDB_G0277075, DDB_G0286565, DDB_G0292886, DDB_G0293362, psmF1, usp14

GO term: regulation of proteasomal protein catabolic process
Any process that modulates the rate, frequency, or extent of the chemical reactions and pathways resulting in the breakdown of a protein or peptide by hydrolysis of its peptide bonds that is mediated by the proteasome.
Identifier: GO:0061136
Parent terms: is a regulation of protein catabolic process
Regulates: regulates proteasomal protein catabolic process
Child terms with annotated genes: regulation of proteasomal ubiquitin-dependent protein catabolic process (8); negative regulation of proteasomal protein catabolic process (2); positive regulation of proteasomal protein catabolic process (6); regulation of ERAD pathway (2)
